arctigenin
Homo sapiens, Harmonizome dataset CTD Gene-Chemical Interactions

A lignan that has formula C21H24O6. (Chemical Entities of Biological Interest Ontology, CHEBI_79)

Link: http://ctdbase.org/detail.go?type=chem&acc=C071942
Set type: chemical
Association: gene-chemical associations by manual literature curation
Measurement: association by literature curation

Genes (8):
- CCL2 (C-C motif chemokine ligand 2)
- IL1B (interleukin 1 beta)
- IL6 (interleukin 6)
- JAK2 (Janus kinase 2)
- NOS2 (nitric oxide synthase 2)
- PTGS2 (prostaglandin-endoperoxide synthase 2)
- STAT1 (signal transducer and activator of transcription 1)
- STAT3 (signal transducer and activator of transcription 3)
